# Cytomegalovirus Retinitis

Organism: Homo sapiens
Source: Harmonizome dataset DisGeNET Gene-Disease Associations
Set type: disease
Association: gene-disease associations curated from genetic association studies
Measurement: genetic association by data aggregation from genome-wide association and other genetic association studies

Genes (13):
- PTGS2 (prostaglandin-endoperoxide synthase 2)
- SOCS3 (suppressor of cytokine signaling 3)
- CXCL8 (C-X-C motif chemokine ligand 8)
- BID (BH3 interacting domain death agonist)
- IFNL3 (interferon lambda 3)
- CISH (cytokine inducible SH2 containing protein)
- TNF (tumor necrosis factor)
- SOCS1 (suppressor of cytokine signaling 1)
- IL10RA (interleukin 10 receptor subunit alpha)
- CSF3 (colony stimulating factor 3)
- DOCK8 (dedicator of cytokinesis 8)
- IL10 (interleukin 10)
- TGFB2 (transforming growth factor beta 2)

Link: https://www.disgenet.org/browser/0/1/0/C0206178
